# D425 Med

Organism: Homo sapiens
Source: Enrichr library DepMap WG CRISPR Screens Broad CellLines 2019
Set type: genes whose CRISPR knockout reduces the fitness of a cancer cell line
Resource: https://depmap.org/

Genes (370):
PAQR5 H4C12 PDCD6IP ODR4 E2F1 JTB MYG1 CEP135 PIGX MSI2 GPAA1 TMED9 DPH5 TRMT61A CDKAL1 DEPDC1 DND1 CEP55 KRTAP4-7 GTF2H2 PRODH2 TEAD3 SIVA1 TADA1 MTG1
HCRTR1 TUBA1A RPL13A LURAP1 MARCKSL1 QRICH1 GAB2 RAD1 DERL2 SMARCA4 TRIM49C EP300 TNFRSF8 ASPM TVP23C ANKS6 NIPBL PGRMC2 TSSK4 VPS16 PAGR1 APC ECHDC2 ACTR3 MSI1
PABIR1 PFAS PCED1B IPPK DPF2 COG6 PIGM TAF13 PSAT1 CCNC KRTAP9-4 EGLN2 ARHGEF7 ZC3H11A TMEM41B BAG2 SEPTIN9 SOX10 CPT2 RPIA STN1 PI4KB PDZD7 AP1M1 SP3
LIMS1 SLC2A1 MZF1 PIK3R2 RHBDF2 BTAF1 KDSR UBE2S FOXD3 CCDC182 CLK2 PPP6R3 LUC7L2 HLA-B LRP8 ATP1B3 VAPA RAB10 RBSN MIMS1 TCTN1 FURIN STXBP1 FBXL5 TULP1
RAP1A GDF11 H2BC18 CD2BP2 GPX2 KCNJ4 MUS81 PIK3CD MAPKAP1 EPC2 RHOF UCHL5 AKIRIN1 XYLT2 SLC35D1 YIPF5 RRAGA TMED10 TUBA3D SEPHS1 CCDC137 RNF145 WAPL MGAT1 SAMD4A
ZDHHC22 DNMBP FBXO3 PARN CCDC144A SPRING1 GPHRA ACE JMY ATP6V0D1 UBE3D NXT1 ICAM5 ZBTB7A ATF1 RAC3 SAXO1 ODAD1 FGFR1OP2 TASP1 TBC1D28 TSLIG1 TM7SF2 PARD6B WHAMM
DPEP3 YJEFN3 TRIP12 LIN28B SLC35B2 ARF6 ATP5PO ACTR5 NEUROD1 RNASEH2A WDR83 PFDN4 FSAF1 DLGAP5 ATP5MC1 IER3IP1 DPY30 PALM UCK1 FCGR1BP NDUFA5 SLC25A28 CENPP OSM FLII
SLC30A7 CD58 PXN PTAR1 GABPB2 FAM120A2P ARID1A ITGA4 LIN52 ALDH18A1 BCDIN3D MRPL22 PALB2 C17orf58 ABHD17A RBIS CIP2A AP1G1 TMA7 SP2 MTRNR2L1 SLC4A7 EAF1 CTXN1 DYRK1A
SPICE1 EXT2 TAF12 ZNF283 USE1 TMED7 RALA EMC6 H3-5 HS6ST1 DENND4A KRT17 MXRA7 WASHC3 NPM3 RAB18 TRNAU1AP DNAJC19 YTHDF2 ACTR3C MARCHF5 TADA2B SLC44A3 TYMS GOLGA6B
KCTD10 ZNHIT1 WWTR1 TLCD1 PRAMEF17 AQP2 PRODH C15orf40 TSC22D2 ARMH3 KMT2D PLEKHN1 SCAF4 SLC35G6 ZYG11B EAPP ASH2L COP1 EFHC1 EED TIGD1 MTCH1 COG5 PPIAL4D CASZ1
ATIC VPS72 OGA COX10 LYPD2 UMPS STT3A VPS45 UBE2Z MINDY1 TAF1A TM9SF2 CHST6 IFNLR1 PEF1 SMARCC1 AHCYL1 XTBD1 DCPS OGFR VPS8 ANKRD17 IGFALS VPS54 NUFIP1
OST4 MGA UBE4B BPTF OSBP PKDREJ MAFK KEAP1 IRS1 ACSL3 SLC16A5 CDK8 TTC5 CHRND PARD3 GNPNAT1 TFPT CCDC106 GPI ARID4B ICMT CNP ARID3A HSPA8 GTF2I
PPTC7 RREB1 CAMLG IGF1R RBM33 CCND3 ANKRD11 USH1G PRP4K DPH1 BRD1 FBXO21 ADCY3 GET4 KPNA6 GPR179 KLF7 FOXL2 ATP6V0A2 DNAJA1 TWF1 C19orf25 MAIP1 E2F3 CLPS
B3GAT3 RFFL LCN10 UBIAD1 BSG MAST2 TMEM143 METTL25B COG7 SCYL1 KCNG1 CEP152 RAB13 NR2C2 DDN PTDSS1 SRRD KRT6A DPH2 KNTC1 SLC10A7 RHOA AGPAT1 MYBPHL NSUN4
TAF6L MIX23 MAPK14 MTRFR IFT57 ASS1 C1orf74 PCDHA4 LSM10 GDI2 C6orf15 ITGB5 PTMA COX6A1 SLX9 ADSS2 PSME2 CLCC1 ECT2L NDUFA9
